DGAT2 (Homo sapiens): relations recorded in curated interaction databases

DGAT2 interacts with AMFR (IntAct/BioGRID) [PMID 24820123]; DDX39A (BioGRID) [PMID 32393512]; HARS2 (BioGRID) [PMID 33961781]; SLC27A1 (BioGRID) [PMID 28890335]; VCP (IntAct/BioGRID) [PMID 24820123].
DGAT2 is in a complex with MGAT2 (CORUM) [PMID 25164810].